Organism: Homo sapiens
Source: Harmonizome dataset HMDB Metabolites of Enzymes
Set type: metabolite
Association: protein-metabolite associations by manual literature curation
Measurement: association by literature curation

Genes (34):
LPL, LIPF, LIPA, MOGAT1, MOGAT2, LIPC, APOC3, MGLL, CPT1B, CPT1A, CD36, SLC27A1, LIPG, CETP, APOE, PNPLA3, PLB1, LIPE, DGAT2, PNLIP, PNLIPRP1, DGAT1, PNLIPRP2, APOA1, CPT2,
APOB, APOA5, P4HB, PNPLA4, MTTP, CES1, APOA4, CEL, MOGAT3

Set: TG(18:3(9Z,12Z,15Z)/24:1(15Z)/o-18:0)
Link: http://www.hmdb.ca/metabolites/HMDB55252
